Gene set: T Follicular Helper cell - Spleen
Species: Homo sapiens
Database: Enrichr library HuBMAP ASCTplusB augmented 2022
Set type: marker genes of a cell type
Resource: https://hubmapconsortium.github.io/ccf-asct-reporter/

Genes (104):
ZC3H12A, TNIK, SLAMF6, SPOCK2, TAGAP, SLFN5, SEL1L3, EID3, OTUD1, RP11-1094M14.8, KIAA0040, SAMD3, GPR171, BICDL1, IL2RB, SLA2, SBDS, PRF1, GATA3, HIP1R, BBS9, CD3D, CD2, AQP3, ANO9,
TNFRSF25, LCK, UBASH3A, GIMAP7, DPP4, CD28, PDCD1, CD96, CXCR5, THEM5, TRAT1, RP11-686D22.10, CD4, RP4-742C19.12, SLAMF1, TESPA1, BACH1, TC2N, GPR68, CD3E, RAB33A, ISG20, BIRC3, PRKCQ, TRBC1,
TRAC, STAT4, CD226, PRKCH, CD7, RNF157, CISH, THEMIS, SPAG1, ANKRD42, ICOS, IL23A, PASK, GZMA, PTPN7, GIMAP5, IL32, SERTAD1, SLFN12L, OPTN, LRRN3, NR1D2, TRAF1, LYSMD3, CD40LG,
CAMK4, TOMM20P2, E2F3P1, ATP10A, SKAP1, PLCXD2, SIRPG, TNFRSF10A, TRBC2, CD69, PYHIN1, TNFSF14, LRIG1, SH2D2A, TOX2, TOX, PHF19, ITK, TENT5C, SH2D1A, JAZF1, PFKP, CD247, HAPLN3, TCF7,
ZBED2, ZAP70, RORA, LY9
